electron-transferring-flavoprotein dehydrogenase activity
Xenopus tropicalis, Gene Ontology annotations

Catalysis of the reaction: a ubiquinone + reduced [electron-transfer flavoprotein] = a ubiquinol + H+ + oxidized [electron-transfer flavoprotein].

Identifier: GO:0004174
Parent terms: is a electron transfer activity; is a oxidoreductase activity, acting on the CH-NH group of donors, quinone or similar compound as acceptor
Aspect: molecular function
Evidence codes: IBA biological aspect of ancestor; IEA electronic annotation

Genes annotated directly (2):
- aifm2 (AIF family member 2): enables, IBA
- etfdh (electron transfer flavoprotein dehydrogenase): enables, IEA; IBA
